Abnormal amniotic fluid
Homo sapiens, DisGeNET, all sources

UMLS: C0266781
Class: Finding

Score 0.1 to 0.3 (8):
GLE1, HADHA, HADHB, PKLR, PMM2, PNPO, ALG1, MRPS22
